ZNF735 (zinc finger protein 735)
Homo sapiens, ChEA3 tissue library, skin

Content: genes co-expressed with the factor in samples of this tissue

Co-expressed genes (300):
RP11-69I13.1, TAS2R50, RPL9P16, RP11-468H14.1, CMB9-14B22.1, H2BC16P, PTP4A1P3, SFT2D3, SPDYE7P, RP11-30L15.4, CTD-2375G15.1, OR4A3P, RP11-452D12.1, LARP7P4, RP11-307F22.2, RP11-680E19.2, RP11-1217F2.21, RP11-444B24.2, ZNF285, SLC35F4, ZNF300P1, FAM186A, GCG, CLEC4E, KIF4B,
RP1-232L24.2, RP11-57A24.2, EPB41L4A, MTND2P6, AC005488.11, CKAP2P1, OPN5, REXO1L1P, GGN, RNF6P1, EIF4BP1, PAQR9, ABO, NOL8P1, MTCO3P39, TFPI, POTEC, CNN3P1, CIR1P1, CTD-2057J6.1, CTD-2566J3.2, MAS1, BCO2, UGT2B26P, FAM180B,
RP11-526A4.1, MTATP6P17, RP11-449H3.1, RP11-3L10.3, OR4K7P, LECT2, FARSBP1, SRGNP1, MGAT4C, RP11-119H12.1, PACRGL, TEX13C, MTND5P7, CFTRP2, RP11-986E7.2, CYP46A1, CFAP107, TMEM182, CTB-31C7.3, AC008565.1, HNRNPA3P5, MTND5P24, RP11-455G16.1, ASTN2, HTN3,
SLC15A5, LDHAL6CP, SPZ1, RP1-69B13.2, CCDC172, RP11-566K19.8, CTD-3051L14.13, RP11-89A16.1, KIR3DX1, OR11A1, RP11-190A12.7, KLHL33, RP11-361A23.1, MRO, MTND5P35, OR4A14P, ADAM18, LHX8, TRIM53BP, ADAD1, AC018880.1, AP002962.1, ZNF829, RP11-397G17.1, ART2BP,
MTATP6P3, RP11-749H20.3, OPALIN, ATP5F1AP10, RP11-665E10.1, ACTR3BP2, AL031601.5, SRRM1P2, RIMS1, TBC1D32, GRAMD4P3, RP11-356O24.1, CDC20B, LGALS14, TRAPPC3L, MTCYBP11, ARHGAP15, DDX43P3, RP11-287F9.1, MTND2P19, NF1P12, SNRPCP1, RP11-641C17.3, SERPINA7, ADGRG4,
NDUFB9P1, CFTRP3, RP11-241F15.3, ANKRD36BP2, NXNL2, HNRNPA1P9, RP11-12A20.7, THUMPD1, PHACTR3, RP11-56P9.10, SLFN12L, WFDC11, AC007679.1, CSMD3, HTN1, TERF1P3, OR8K2P, CCDC122, F11, EFHC1, RP11-249L12.1, SLC10A5P1, EEF1GP3, ZNF701, GOLGA8VP,
HAAO, KCNE4, TBC1D8B, MTND5P17, MTND5P32, RP11-745K9.2, TRIM49B, MTATP6P31, CNBD1, TPH2, ASB4, STARD8, CFAP92, DEFB105A, SNAP91, TMEM212, BMI1P1, LPCAT2BP, RP11-310K10.1, RP11-429O2.1, SKINT1L, XKR3, PGM5P2, KCNV1, LRTM3,
SULT1B1, MTND6P17, GTF2IP9, OR6C71P, SCD5, DDX4, ADH4, SAG, CCDC184, CTC-311G1.1, NXPE1, MTND5P31, IQCF3, MMP26, MALRD1, RP11-14I2.2, FCRL5, FRG2LP, SPP2, ZNF184, ANKLE1, MUCL3, LTV1P1, ANKRD20A10P, ZDHHC15,
ASLP1, CFAP69, MTCO3P10, MTND6P5, ZSCAN30, RP11-960H2.1, RPF2P2, RP11-1267H10.4, RP11-398A8.1, RP11-467P22.5, RPL12P22, LRRC53, MIPOL1, RP11-307A17.2, RP11-618I10.1, OR4A18P, NDUFA3P6, ZNF416, RPL7L1P13, AC007204.3, NBEAP1, MTND6P19, OR13A1, TRIM22, MTND4P2,
RP11-192B18.1, TECRL, SLC7A13, AC016561.1, CYLC1, HCFC2P1, OR8D4, TRPC7, MTND6P9, CTB-95D12.1, FAXC, OR52E7P, SLC38A6, CHMP1B2P, AL138479.3, LINC02898, RP11-304C16.3, CUL4AP1, MTRFR, MTND6P20, RP11-419N10.5, KPNA5, RP11-769N22.2, EYS, GOLGA6L6,
GTF3AP6, RIMS2, RPS4XP5, OR7E94P, SEC63P2, RP11-83A24.1, MCF2L2, Z95704.3, RP11-451M19.2, RP11-478B9.2, TRIM49D1, KCNK10, DYTN, MTND2P8, CHRNA7, TOPAZ1, LRRC72, ATG3P1, GPX5, RP11-10F11.3, SMIM21, GABRR3, RP11-504E21.1, CCDC169, PHOX2B,
SGO1P1, RP11-963H1.1, OR5J1P, MTND4P18, MTND2P5, IRF5P1, FAM197Y6, VN1R31P, MTND5P19, RP1-172N19.3, RP11-338N12.1, IGKV2-23, HTRA4, MTCO2P18, RP11-632K21.6, SYT17, MTND6P13, C12orf42, RP11-1315F8.2, HSPD1P8, RGR, HMGB3P5, RP11-225N10.3, SORCS3, CTD-2335L22.6
